# Pure red cell aplasia

Organism: Homo sapiens
Source: Human Phenotype Ontology gene annotations

A type of anemia resulting from suppression of erythropoiesis with little or no abnormality of leukocyte or platelet production. Erythroblasts are virtually absent in bone marrow; however, leukocyte and platelet production show little or no reduction.

Genes with this phenotype in their diseases (30):
- ADA2 (adenosine deaminase 2): Diamond-Blackfan anemia (ORPHA:124, very frequent)
- CTLA4 (cytotoxic T-lymphocyte associated protein 4): Autoimmune lymphoproliferative syndrome due to CTLA4 haploinsuffiency (ORPHA:436159, very rare)
- EPO (erythropoietin): Diamond-Blackfan anemia-like (OMIM:617911, 1/1)
- GATA1 (GATA binding protein 1): Diamond-Blackfan anemia (ORPHA:124, very frequent)
- HEATR3 (HEAT repeat containing 3): Diamond-Blackfan anemia (ORPHA:124, very frequent)
- PNP (purine nucleoside phosphorylase): purine nucleoside phosphorylase deficiency (OMIM:613179, 1/1)
- RPL11 (ribosomal protein L11): Diamond-Blackfan anemia (ORPHA:124, very frequent)
- RPL15 (ribosomal protein L15): Diamond-Blackfan anemia (ORPHA:124, very frequent)
- RPL18 (ribosomal protein L18): Diamond-Blackfan anemia (ORPHA:124, very frequent)
- RPL26 (ribosomal protein L26): Diamond-Blackfan anemia (ORPHA:124, very frequent)
- RPL27 (ribosomal protein L27): Diamond-Blackfan anemia (ORPHA:124, very frequent)
- RPL31 (ribosomal protein L31): Diamond-Blackfan anemia (ORPHA:124, very frequent)
- RPL35 (ribosomal protein L35): Diamond-Blackfan anemia (ORPHA:124, very frequent)
- RPL35A (ribosomal protein L35a): Diamond-Blackfan anemia (ORPHA:124, very frequent)
- RPL5 (ribosomal protein L5): Diamond-Blackfan anemia (ORPHA:124, very frequent)
- RPL8 (ribosomal protein L8): Diamond-Blackfan anemia (ORPHA:124, very frequent)
- RPL9 (ribosomal protein L9): Diamond-Blackfan anemia (ORPHA:124, very frequent)
- RPS10 (ribosomal protein S10): Diamond-Blackfan anemia (ORPHA:124, very frequent)
- RPS15A (ribosomal protein S15a): Diamond-Blackfan anemia (ORPHA:124, very frequent)
- RPS17 (ribosomal protein S17): Diamond-Blackfan anemia (ORPHA:124, very frequent)
- RPS19 (ribosomal protein S19): Diamond-Blackfan anemia (ORPHA:124, very frequent)
- RPS20 (ribosomal protein S20): Diamond-Blackfan anemia (ORPHA:124, very frequent)
- RPS24 (ribosomal protein S24): Diamond-Blackfan anemia (ORPHA:124, very frequent)
- RPS26 (ribosomal protein S26): Diamond-Blackfan anemia (ORPHA:124, very frequent)
- RPS27 (ribosomal protein S27): Diamond-Blackfan anemia (ORPHA:124, very frequent)
- RPS28 (ribosomal protein S28): Diamond-Blackfan anemia (ORPHA:124, very frequent)
- RPS29 (ribosomal protein S29): Diamond-Blackfan anemia (ORPHA:124, very frequent)
- RPS7 (ribosomal protein S7): Diamond-Blackfan anemia (ORPHA:124, very frequent)
- TP53 (tumor protein p53): bone marrow failure syndrome 5 (OMIM:618165, 2/2)
- TSR2 (TSR2 ribosome maturation factor): Diamond-Blackfan anemia (ORPHA:124, very frequent)

Identifier: HP:0012410
Synonyms: Red cell aplasia
Parent terms: is a Abnormal number of erythroid precursors
